# xeroderma pigmentosum group D

Organism: Xenopus laevis
Source: Alliance of Genome Resources disease annotations
Evidence codes: IEA electronic annotation

A xeroderma pigmentosum that has material basis in homozygous or compound heterozygous mutation in the excision repair gene ERCC2 on chromosome 19q13.

Associated genes (1):
- ercc2.L (excision repair cross-complementation group 2 L homeolog): implicated via orthology, IEA based on ERCC2 (Hsa)

Identifier: DOID:0110845
Synonyms: xeroderma pigmentosum IV; xeroderma pigmentosum VIII; XP4; XP8; XPD; XPDC
Parent terms: is a xeroderma pigmentosum
